# spermatogenic failure 58

Organism: Caenorhabditis elegans
Source: Alliance of Genome Resources disease annotations
Evidence codes: IEA electronic annotation

A spermatogenic failure characterized by multiple morphologic abnormalities of the flagella and immotile or severely reduced progressive motility of sperm that has material basis in homozygous or compound heterozygous mutation in the IFT74 gene on chromosome 9p21.2.

Associated genes (1):
- ift-74 (Intraflagellar transport protein 74 homolog): implicated via orthology, IEA based on IFT74 (Hsa)

Identifier: DOID:0112352
Synonyms: MMAF; MULTIPLE MORPHOLOGICAL ANOMALIES OF SPERM FLAGELLA; SPGF58
Parent terms: is a autosomal recessive disease; is a spermatogenic failure
